intramolecular phosphotransferase activity
Candida dubliniensis CD36, Gene Ontology annotations

Catalysis of the transfer of a phosphate group from one position to another within a single molecule.

Identifier: GO:0016868
Synonyms: intramolecular transferase activity, phosphotransferases; phosphomutase activity; phosphotransferase activity, with regeneration of donors, apparently catalyzing intramolecular transfers
Parent terms: is a intramolecular transferase activity
Aspect: molecular function
Evidence codes: IEA electronic annotation

Genes annotated directly: enables, IEA (5):
AGM1, CD36_87400, GPM1, GPM2, PGM2
